Organism: Homo sapiens
Source: Enrichr library GO Biological Process 2026
Set type: genes annotated to a Gene Ontology biological process
Resource: http://www.geneontology.org/

Genes (31):
ACTR6 ATF4 BAZ1B BNC1 CARM1 CREBBP DDX21 DEK DHX33 EIF2AK3 ERBB2 ERCC6 FLNA HEATR1 LYAR MAF1 MYBBP1A MYO1C PHF8 POLR2K POLR2L PRR7 RASL11A SF3B1 SIRT7
SMARCA5 UBTF UBTFL1 UTP15 WDR43 WDR75

Gene list: Regulation of Transcription by RNA Polymerase I (GO:0006356)
